Organism: Mus musculus
Source: Gene Ontology annotations
Aspect: molecular function
Evidence codes: IEA electronic annotation; IPI physical interaction; ISO sequence orthology

Genes annotated directly (3):
- Aatf (apoptosis antagonizing transcription factor): enables, ISO; IEA
- Atf2 (activating transcription factor 2): enables, IPI with Jdp2 PMID:11231009
- Jdp2 (Jun dimerization protein 2): enables, IPI with Atf2 PMID:11231009

Genes annotated directly: enables, IEA; ISO (7):
Atf4, Crx, Dapk3, Ddit3, Nrl, Pawr, Pmf1

Genes annotated directly: enables, ISO (5):
Mrtfa, Cdc5l, Cdc5lrt9, Scn2a, Cdc5lrt8

GO term: leucine zipper domain binding
Binding to a leucine zipper domain, a protein secondary structure exhibiting a periodic repetition of leucine residues at every seventh position over a distance covering eight helical turns.
Identifier: GO:0043522
Synonyms: leucine zipper binding
Parent terms: is a LRR domain binding
